Gene set: aitd
Species: Homo sapiens
Database: Harmonizome dataset GeneRIF Biological Term Annotations
Set type: biological term
Association: gene-biological term associations from literature-supported statements describing functions of genes
Measurement: association by literature curation

Genes (10):
- CTLA4 (cytotoxic T-lymphocyte associated protein 4)
- CYP2R1 (cytochrome P450 family 2 subfamily R member 1)
- DNASE1 (deoxyribonuclease 1)
- DNMT3B (DNA methyltransferase 3 beta)
- GC (GC vitamin D binding protein)
- IL17A (interleukin 17A)
- MIR125A (microRNA 125a)
- MTHFR (methylenetetrahydrofolate reductase)
- PTPN22 (protein tyrosine phosphatase non-receptor type 22)
- VDR (vitamin D receptor)
